fibroblast growth factor binding
Danio rerio, Gene Ontology annotations

Binding to a fibroblast growth factor.

Identifier: GO:0017134
Synonyms: FGF binding
Parent terms: is a growth factor binding
Aspect: molecular function
Evidence codes: IBA biological aspect of ancestor; IDA direct assay; ISS sequence or structural similarity

Genes annotated directly (2):
- fgfr1a (fibroblast growth factor receptor 1a): enables, ISS; IBA
- fgfr2 (fibroblast growth factor receptor 2): enables, IDA PMID:8622866; IBA

Genes annotated directly: enables, IBA (5):
glg1a, fibpb, fgfr1b, fgfr4, fgfr3
